microRNA set: Chromosome 1
Species: Mus musculus
Database: miEAA, miRBase Chromosomes mature

microRNAs (102):
- mmu-miR-12178-3p
- mmu-miR-12178-5p
- mmu-miR-12179-5p
- mmu-miR-1231-3p
- mmu-miR-1231-5p
- mmu-miR-128-1-5p
- mmu-miR-128-3p
- mmu-miR-133b-3p
- mmu-miR-133b-5p
- mmu-miR-135b-3p
- mmu-miR-135b-5p
- mmu-miR-149-3p
- mmu-miR-149-5p
- mmu-miR-181a-1-3p
- mmu-miR-181a-5p
- mmu-miR-181b-1-3p
- mmu-miR-181b-5p
- mmu-miR-1843b-3p
- mmu-miR-1843b-5p
- mmu-miR-1927
- mmu-miR-1928
- mmu-miR-194-1-3p
- mmu-miR-194-5p
- mmu-miR-1981-3p
- mmu-miR-1981-5p
- mmu-miR-199a-3p
- mmu-miR-199a-5p
- mmu-miR-205-3p
- mmu-miR-205-5p
- mmu-miR-206-3p
- mmu-miR-206-5p
- mmu-miR-214-3p
- mmu-miR-214-5p
- mmu-miR-215-3p
- mmu-miR-215-5p
- mmu-miR-26b-3p
- mmu-miR-26b-5p
- mmu-miR-29b-2-5p
- mmu-miR-29b-3p
- mmu-miR-29c-3p
- mmu-miR-29c-5p
- mmu-miR-30a-3p
- mmu-miR-30a-5p
- mmu-miR-30c-2-3p
- mmu-miR-30c-5p
- mmu-miR-3473c
- mmu-miR-3473f
- mmu-miR-350-3p
- mmu-miR-350-5p
- mmu-miR-3535
- mmu-miR-375-3p
- mmu-miR-375-5p
- mmu-miR-3962
- mmu-miR-488-3p
- mmu-miR-488-5p
- mmu-miR-5103
- mmu-miR-5104b-5p
- mmu-miR-5126
- mmu-miR-6341
- mmu-miR-6342
- mmu-miR-6343
- mmu-miR-6344
- mmu-miR-6345
- mmu-miR-6346
- mmu-miR-6347
- mmu-miR-6348
- mmu-miR-6349
- mmu-miR-6350
- mmu-miR-6351
- mmu-miR-6352
- mmu-miR-6353
- mmu-miR-6354
- mmu-miR-6546-3p
- mmu-miR-6546-5p
- mmu-miR-664-3p
- mmu-miR-664-5p
- mmu-miR-6896-3p
- mmu-miR-6896-5p
- mmu-miR-6897-3p
- mmu-miR-6897-5p
- mmu-miR-6898-3p
- mmu-miR-6898-5p
- mmu-miR-6899-3p
- mmu-miR-6899-5p
- mmu-miR-6900-3p
- mmu-miR-6900-5p
- mmu-miR-6901-3p
- mmu-miR-6901-5p
- mmu-miR-6902-3p
- mmu-miR-6902-5p
- mmu-miR-6903-3p
- mmu-miR-6903-5p
- mmu-miR-6904-3p
- mmu-miR-6904-5p
- mmu-miR-7681-3p
- mmu-miR-7681-5p
- mmu-miR-7682-3p
- mmu-miR-7682-5p
- mmu-miR-7683-3p
- mmu-miR-7683-5p
- mmu-miR-8096
- mmu-miR-8114
